Organism: Homo sapiens
Source: Gene Ontology annotations
Aspect: cellular component
Evidence codes: TAS traceable author statement

Genes annotated directly: located in, TAS (5):
- GNLY (granulysin)
- HGS (hepatocyte growth factor-regulated tyrosine kinase substrate)
- LTF (lactotransferrin)
- MPO (myeloperoxidase)
- PGLYRP1 (peptidoglycan recognition protein 1)

GO term: phagocytic vesicle lumen
The volume enclosed by the membrane of a phagocytic vesicle.
Identifier: GO:0097013
Parent terms: is a endocytic vesicle lumen; part of phagocytic vesicle
